Organism: Homo sapiens
Source: Harmonizome dataset Rummagene Transcription Factor Associations 2026
Set type: transcription factor
Association: gene-transcription factor associations from automated text-mining of biomedical literature
Measurement: association by text-mining

Genes (39):
- ACTBL2 (actin beta like 2)
- ACTC1 (actin alpha cardiac muscle 1)
- ACTG2 (actin gamma 2, smooth muscle)
- ADGRG1 (adhesion G protein-coupled receptor G1)
- ANXA5 (annexin A5)
- CLEC14A (C-type lectin domain containing 14A)
- CRHBP (corticotropin releasing hormone binding protein)
- DRD4 (dopamine receptor D4)
- EFNB2 (ephrin B2)
- EGR3 (early growth response 3)
- GNRH1 (gonadotropin releasing hormone 1)
- GREM1 (gremlin 1, DAN family BMP antagonist)
- HOXA9 (homeobox A9)
- INHBA (inhibin subunit beta A)
- KIT (KIT proto-oncogene, receptor tyrosine kinase)
- LRP2 (LDL receptor related protein 2)
- MEF2C (myocyte enhancer factor 2C)
- MIA3 (MIA SH3 domain ER export factor 3)
- MMRN2 (multimerin 2)
- MYH10 (myosin heavy chain 10)
- NASP (nuclear autoantigenic sperm protein)
- NCOA1 (nuclear receptor coactivator 1)
- NEXMIF (neurite extension and migration factor)
- NFE2L2 (NFE2 like bZIP transcription factor 2)
- NR0B1 (nuclear receptor subfamily 0 group B member 1)
- NRG3 (neuregulin 3)
- NTN1 (netrin 1)
- P2RY12 (purinergic receptor P2Y12)
- PATZ1 (POZ/BTB and AT hook containing zinc finger 1)
- PDGFA (platelet derived growth factor subunit A)
- PRKACA (protein kinase cAMP-activated catalytic subunit alpha)
- RHOBTB3 (Rho related BTB domain containing 3)
- RRM1 (ribonucleotide reductase catalytic subunit M1)
- SHTN1 (shootin 1)
- SIX5 (SIX homeobox 5)
- SOX9 (SRY-box transcription factor 9)
- TGFB2 (transforming growth factor beta 2)
- TGFB3 (transforming growth factor beta 3)
- YBX3 (Y-box binding protein 3)

Gene list: PMC11541041-ab-24-0283-Supplementary-Table-3.pdf-1-HOXA11_HOXA11
Study: PMC11541041
